Organism: Candida parapsilosis CDC317
Source: Gene Ontology annotations
Aspect: biological process
Evidence codes: IEA electronic annotation

Genes annotated directly (2):
- CKA1 (casein kinase 2 catalytic subunit): acts upstream of or within, IEA
- CDC28 (cyclin-dependent serine/threonine-protein kinase): acts upstream of or within, IEA

Further genes annotated to more specific terms (6):
- CAS4 (Cas4p)
- CBK1 (serine/threonine protein kinase)
- CPAR2_108840 (putative serine/threonine protein kinase)
- CST20 (mitogen-activated protein kinase kinase kinase kinase)
- MOB2 (Mob2p)
- SOG2 (Sog2p)

GO term: regulation of establishment or maintenance of bipolar cell polarity
Any process that modulates the frequency, rate or extent of establishment or maintenance of bipolar cell polarity.
Identifier: GO:2000099
Parent terms: is a regulation of establishment or maintenance of cell polarity
Regulates: regulates establishment or maintenance of bipolar cell polarity
Child terms with annotated genes: regulation of establishment or maintenance of bipolar cell polarity regulating cell shape (7)
